# BROMAZEPAM

Organism: Homo sapiens
Source: Harmonizome dataset DGIdb Drug Targets 2026
Set type: drug
Association: protein-drug associations by data aggregation and curation
Measurement: association by data aggregation

Genes (21):
- GABRR2 (gamma-aminobutyric acid type A receptor subunit rho2)
- GABRR3 (gamma-aminobutyric acid type A receptor subunit rho3)
- GABRR1 (gamma-aminobutyric acid type A receptor subunit rho1)
- GABRQ (gamma-aminobutyric acid type A receptor subunit theta)
- GABRA2 (gamma-aminobutyric acid type A receptor subunit alpha2)
- GABRG1 (gamma-aminobutyric acid type A receptor subunit gamma1)
- GABRE (gamma-aminobutyric acid type A receptor subunit epsilon)
- GABRD (gamma-aminobutyric acid type A receptor subunit delta)
- GABRB3 (gamma-aminobutyric acid type A receptor subunit beta3)
- GABRB1 (gamma-aminobutyric acid type A receptor subunit beta1)
- GABRG2 (gamma-aminobutyric acid type A receptor subunit gamma2)
- GABRP (gamma-aminobutyric acid type A receptor subunit pi)
- GABRB2 (gamma-aminobutyric acid type A receptor subunit beta2)
- GABRG3 (gamma-aminobutyric acid type A receptor subunit gamma3)
- GABRA4 (gamma-aminobutyric acid type A receptor subunit alpha4)
- GABRA6 (gamma-aminobutyric acid type A receptor subunit alpha6)
- GABRA3 (gamma-aminobutyric acid type A receptor subunit alpha3)
- GABRA5 (gamma-aminobutyric acid type A receptor subunit alpha5)
- GABRA1 (gamma-aminobutyric acid type A receptor subunit alpha1)
- CYP1A2 (cytochrome P450 family 1 subfamily A member 2)
- CYP2D6 (cytochrome P450 family 2 subfamily D member 6 (gene/pseudogene))

Link: https://dgidb.org/results?searchType=drug&searchTerms=BROMAZEPAM
